PMC10349994-media-1.xlsx-Differentially IFN-responsive-Down In D21 And T21
Homo sapiens, Enrichr library Rummagene signatures

Study: PMC10349994
Set type: gene sets mined from supplementary tables of open-access papers
Resource: https://rummagene.com/

Labelled down (996):
AARS1, ABCB6, ABHD15, ABHD18, ABHD8, ABR, ABRAXAS2, ABTB1, ACBD5, ACSF3, ADAM8, ADAMTS6, ADAP1, ADCY3, ADCY9, AFDN, AFG3L2, AFMID, AGAP1, AGAP2, AGPAT2, AHCYL1, AHCYL2, AKAP1, AKIP1,
ALDH1B1, ALG11, ALKBH2, AMFR, AMOT, AMPD2, AMPD3, ANKIB1, ANKLE1, ANKRD10, ANKRD13B, ANKRD22, ANKRD54, AP3D1, AP3M2, AP5Z1, APELA, APMAP, ARAP1, ARAP2, ARFGEF2, ARHGAP20, ARHGAP26, ARHGAP45, ARHGAP6,
ARHGEF19, ARHGEF6, ARHGEF7, ARID5B, ARL5B, ARMC8, ARRB1, ARRDC2, ASPH, ATG10, ATG2B, ATMIN, ATP10A, ATP1A1, ATP23, ATP6AP1, ATR, ATXN1L, ATXN7L3B, AUTS2, AXIN1, B3GNT7, B4GALT6, BAHD1, BAZ2B,
BCAR1, BCL2L10, BCL7A, BCL7C, BCL9L, BCR, BDH2, BECN1, BIN1, BIRC7, BIRC8, BLK, BLTP1, BLVRB, BMF, BMP8A, BMP8B, BMPR2, BORCS6, BORCS8-MEF2B, BRD3, BRD3OS, BRF1, BRF2, BRPF1,
BRWD3, BTBD6, BUB1, BUB1B-PAK6, C1RL, CABP1, CAMKK1, CAMSAP1, CAMSAP3, CARHSP1, CASKIN2, CASP2, CASP6, CASP9, CASTOR1, CASTOR2, CASTOR3P, CBFA2T2, CBL, CBLN3, CCDC102A, CCDC125, CCDC137, CCDC146, CCDC186,
CCDC71L, CCM2, CCNDBP1, CCNQ, CCR2, CCSER1, CCZ1, CCZ1B, CD101, CD151, CD180, CD22, CD33, CDAN1, CDC34, CDC42BPB, CDC42EP4, CDC6, CDC73, CDCA5, CDH1, CDK5R1, CEBPD, CEP162, CEP170,
CEP170B, CEP19, CEP55, CERS4, CFLAR, CGN, CGREF1, CHD9, CHKA, CHPF, CIPC, CLBA1, CLCN7, CLIC6, CLN8, CNKSR3, CNNM2, CNNM3, CNPPD1, CNPY3, COA7, COL5A2, COLGALT1, COMMD5, COQ10B,
COQ2, COQ8A, CPA4, CPAP, CPEB1, CPNE6, CPNE8, CROT, CRYL1, CSK, CSTF3, CTDSP2, CTSB, CUL2, CUL4A, CUTA, CX3CR1, CYB561D1, CYB5R1, CYBB, CYREN, CYSLTR2, CYTH3, DAPP1, DBNDD1,
DCC, DCK, DCLRE1B, DENND1B, DENND4A, DENND6B, DEPDC1B, DEPDC5, DGKE, DHRS13, DHTKD1, DKK4, DLGAP4, DMXL1, DMXL2, DNAH1, DNAJB2, DNAJC15, DNASE2, DND1, DOK1, DOK4, DRG1, DRG2, DST,
DTX1, DTX4, DUS2, DUSP14, DUSP7, DVL1, DVL1P1, DVL3, E2F2, E2F7, EDEM1, EEF1AKMT4, EFNA5, EFNB1, EGLN3, EGR2, EGR3, EIF2AK2, EIF4G3, ELL3, EMC2, EMC3, EMP3, ENKD1, ENO2,
ENY2, EOMES, EPB41L5, EPN2, ERCC6, ERF, ESRRA, ESYT2, EVA1B, EXO1, EXOC3, EXOSC6, EXOSC9, EXPH5, EXTL2, F12, FA2H, FAM110B, FAM111A, FAM117A, FAM135A, FAM156A, FAM156B, FAM167A, FAM171A2,
FAM47E, FAM47E-STBD1, FAM53C, FAM78A, FAS, FASTKD5, FCMR, FEM1C, FER, FGD3, FGFRL1, FILIP1L, FJX1, FLNB, FLYWCH1, FMNL1, FMNL2, FOXJ2, FOXK2, FRMD4A, FRY, FRYL, FUCA1, FZR1, GALNT18,
GBA1, GCLC, GFI1, GFM1, GGNBP2, GID4, GID8, GINS3, GJA4, GJB2, GJC1, GLB1, GLOD4, GNA11, GNG10, GNG7, GPR150, GPRC5C, GPRIN1, GRB2, GRIN2A, GRIN2D, GRK3, GRK6, GRM3,
GRM4, GSAP, GTF2B, GTF2E2, GTF3C5, GUCY1A1, HDAC3, HECTD3, HELZ, HEMK1, HESX1, HGS, HHEX, HIF1A, HIP1, HMGB3, HMGCL, HMOX1, HMOX2, HNF1B, HOXB9, HPDL, HPS3, HPS6, HROB,
HS6ST1, HSPA1A, ICAM4, ICE1, IFIT1, IFIT1B, IKZF1, IL10RA, IL17RB, IL2RA, IL6, INAFM2, INO80B, INPP5K, INSR, INTS13, INTS15, IPO13, IQGAP1, ISG15, IST1, ITGB2, ITGB3, ITPK1, ITPKA,
ITPKC, ITPRIPL1, JADE3, JAK1, JAM3, JOSD1, JPT2, KBTBD11, KCNAB2, KDM2B, KDM4D, KDM4E, KDM4F, KHK, KIF18A, KIF21B, KIF2A, KLF11, KLF16, KLF2, KLHDC8B, KLHL21, KLHL22, KLHL36, KREMEN2,
KRI1, KRTCAP3, LACTB2, LASP1, LCOR, LCP2, LDAF1, LDB1, LDLRAD3, LEF1, LFNG, LGALS8, LIN52, LMNB1, LRFN4, LRP11, LRRC23, LRRC27, LRRC47, LRRC56, LRRIQ4, LRRK2, LRWD1, LSM14B, LTBP3,
LUZP1, MACF1, MACROD1, MADD, MAGOHB, MAN1C1, MANEA, MANEAL, MAP2K4, MAP2K7, MAP3K3, MAPK1, MAPK8IP1, MARCHF9, MARK4, MARS2, MAST3, MASTL, MBNL2, MBOAT1, MBP, MBTD1, ME2, MED12L, MED26,
MED29, MED9, MEF2B, MEF2D, MEPCE, METRNL, MEX3B, MGAT1, MGAT3, MGAT4B, MICOS10-NBL1, MIER1, MINK1, MLEC, MMAA, MMP11, MMUT, MNS1, MNT, MOB2, MORC3, MRGBP, MRM2, MRPS26, MRPS6,
MSANTD3, MSRB2, MTCL2, MTFP1, MTHFD2, MTURN, MUS81, MUSTN1, MX1, MX2, MXD1, MXD4, MYCBP2, MYH3, MYO1C, MYO9B, MYORG, NACC2, NAGPA, NAMPT, NAPEPLD, NBL1, NBN, NCBP2AS2, NCOA7,
NDST1, NDUFA9, NECTIN1, NEU1, NF1, NFAT5, NHERF1, NHLRC1, NIBAN2, NIPSNAP3A, NIPSNAP3B, NLRX1, NR2F6, NR4A1, NRARP, NRDC, NSG1, NSMAF, NSUN6, NT5C1B, NT5C1B-RDH14, NT5C3A, NT5DC2, NUDCD3, NUP58,
OCSTAMP, ODF2L, OGFOD2, ORAI1, ORAI3, OXCT1, PABIR3, PACSIN2, PACSIN3, PAK6, PALD1, PALM2AKAP2, PANK2, PAPOLG, PARN, PCNA, PDCD7, PDE3B, PDE4B, PDGFA, PDGFRL, PDLIM2, PDP2, PELI1, PERP,
PEX11A, PEX3, PEX5, PFKFB3, PFKL, PFKP, PGAP6, PGF, PGLYRP2, PHETA1, PHF13, PHF2, PHLDA3, PHTF2, PI4K2B, PIGC, PINLYP, PIP4K2B, PIP5K1C, PITHD1, PKDCC, PLA2G15, PLCB3, PLCD3, PLCG1,
PLD6, PLG, PLK3, PLXNA1, PLXNB2, PNMA1, PNPT1, PODXL, PODXL2, POGLUT3, POLH, POLR1E, POLR2D, POLR3H, POMT1, POU2F1, POU2F2, POU3F1, PPCDC, PPM1B, PPM1D, PPM1F, PPM1K, PPP1R11, PPP1R12B,
PPP1R3B, PPP1R9B, PPP2R2A, PPT2, PRKAB1, PRKCD, PRMT6, PRR18, PRR5L, PRXL2B, PSAP, PSMA1, PSMA4, PSTPIP1, PTGR1, PTGS1, PTPN3, PTPRE, PTTG1, PTTG1IP, PTTG2, PTTG3P, PUS1, PWWP2B, PXMP4,
PXN, PYGO2, QSOX2, RAB11FIP1, RAB11FIP4, RAB19, RAB2B, RAB31, RAB37, RAB3GAP1, RAB40A, RAB40AL, RAB40B, RAB40C, RAB4A, RAP2A, RAPH1, RARG, RARS1, RASA3, RBBP6, RBM12, RBM25, RBM38, RBM7,
RCAN1, RDH11, RDH13, REPS1, RETREG3, RFC1, RGS10, RGS14, RGS16, RHOF, RHOV, RIC8A, RIN3, RING1, RINT1, RIOX1, RIPK1, RITA1, RNF187, RNF19A, RNF208, RNF220, RNF40, RNF44, RNPEPL1,
RP2, RPP14, RPP21, RPP25, RPS19BP1, RPS6KA1, RPS6KC1, RPUSD1, RSRC2, RTL5, RTN2, RTN4IP1, S1PR1, S1PR2, SAC3D1, SACK1G, SALL2, SAMD1, SAMD10, SAR1B, SARM1, SBF1, SCARF1, SCLT1, SDHAF1,
SECISBP2, SECISBP2L, SEH1L, SELENOM, SELENOS, SEPTIN11, SEPTIN3, SERINC2, SERPINB10, SERPINB8, SERTAD2, SETD1B, SFT2D2, SGK1, SH2B2, SH2D2A, SH2D5, SH3PXD2A, SH3RF3, SH3TC1, SHB, SHPK, SIGLEC6, SIN3A, SIRPA,
SLBP, SLC10A3, SLC12A4, SLC12A8, SLC15A3, SLC15A4, SLC19A2, SLC1A4, SLC1A5, SLC25A12, SLC25A19, SLC25A25, SLC25A37, SLC25A38, SLC25A40, SLC29A4, SLC2A13, SLC30A3, SLC32A1, SLC35A1, SLC35E1, SLC37A3, SLC38A5, SLC39A1, SLC3A2,
SLC43A2, SLC46A1, SLC48A1, SLC60A2, SLC7A1, SLC7A5, SLC9A3, SLC9A7, SLC9D1, SLTM, SMCHD1, SMIM26, SMO, SMPD1, SNTA1, SNTB2, SNU13, SNX18, SNX29, SNX29P2, SNX8, SOAT1, SOS1, SOWAHD, SOX12,
SPACA6, SPATA2L, SPATC1L, SPG11, SPI1, SPOUT1, SPPL2A, SPSB3, SPTBN1, SPTLC2, SQSTM1, SRC, SRP19, SS18, SSPN, ST3GAL2, ST3GAL5, STAMBPL1, STAP1, STARD13, STEAP1, STEAP1B, STIMATE, STK10, STK3,
STK38L, STX16, SUPT20H, SYNGAP1, SYNJ2BP, SYNM, SYNPO2, TACSTD2, TATDN2, TBC1D10A, TBC1D13, TBC1D14, TBC1D17, TBC1D2, TBC1D25, TBC1D2B, TBC1D9B, TCAIM, TCTN3, TECPR2, TEF, TESK1, TET2, TEX2, TFAP4,
TFEB, TGFBRAP1, TGM5, THEM6, THRA, TIAM1, TIGD3, TIGD5, TIPE1, TLCD1, TLE4, TLL2, TLNRD1, TMBIM1, TMED3, TMED9, TMEM120B, TMEM126B, TMEM131, TMEM132A, TMEM170A, TMEM185A, TMEM186, TMEM201, TMEM203,
TMEM234, TMEM248, TMEM250, TMEM37, TMEM9, TMOD3, TMX1, TNFRSF10A, TNFRSF10B, TNFRSF10C, TNFRSF10D, TNFRSF18, TNFRSF1B, TNFSF14, TNKS2, TOB1, TOB2, TOLLIP, TOM1, TP53INP2, TP73, TPD52L2, TPRA1, TPRG1L, TRAIP,
TRAM2, TRANK1, TRAPPC11, TRIAP1, TRIB3, TRIM16, TRIM16L, TRIM24, TRIM35, TRIM38, TRIM44, TRIM55, TRIM65, TRIP6, TRMT11, TRPM2, TSEN54, TSHZ1, TSPAN11, TSPAN3, TSPAN33, TSPYL5, TTBK2, TTC28, TTC9,
TTN, TTYH2, TUBB4A, TUFT1, TUSC1, TUT7, TWF1, TWNK, TXNRD1, TYW5, UBALD1, UBE2F, UBE2QL1, UBIAD1, UBL4A, UBN1, UBR1, UBR2, UBR4, UBTF, UGT2B10, UGT2B11, UGT2B15, UGT2B17, UGT2B28,
UGT2B4, UGT2B7, UPP1, UQCC3, URGCP, USP15, USP30, USP36, USP4, USP54, USP9Y, UTP14A, UTP14C, UTRN, VANGL1, VASH1, VAT1, VAV2, VEGFB, VLDLR, VPS13B, VPS13C, VPS26B, WDFY2, WDR11,
WDR41, WDR5, WDR81, WDR91, WIPI2, WNT5B, WNT7B, XIAP, YEATS2, YES1, YIPF2, YPEL3, YTHDC2, ZBED6, ZBTB32, ZBTB4, ZBTB46, ZBTB7B, ZBTB9, ZC3H12C, ZC4H2, ZCCHC24, ZDHHC7, ZFAT, ZFTRAF1,
ZFYVE9, ZGPAT, ZMYND19, ZNF180, ZNF219, ZNF282, ZNF316, ZNF319, ZNF341, ZNF398, ZNF598, ZNF641, ZNF696, ZNF707, ZNF746, ZNF768, ZNHIT2, ZNRF1, ZSCAN30, ZSWIM4, ZUP1
